Organism: Homo sapiens
Source: miEAA, miRTarBase mature

microRNAs (87):
- hsa-miR-125a-3p
- hsa-miR-1277-5p
- hsa-miR-1281
- hsa-miR-1283
- hsa-miR-1285-3p
- hsa-miR-190a-3p
- hsa-miR-1914-3p
- hsa-miR-196a-3p
- hsa-miR-302a-5p
- hsa-miR-3064-3p
- hsa-miR-30a-5p
- hsa-miR-3156-5p
- hsa-miR-3163
- hsa-miR-3184-5p
- hsa-miR-3187-5p
- hsa-miR-320a-3p
- hsa-miR-320b
- hsa-miR-320c
- hsa-miR-320d
- hsa-miR-338-5p
- hsa-miR-378a-5p
- hsa-miR-3924
- hsa-miR-3934-5p
- hsa-miR-410-3p
- hsa-miR-423-5p
- hsa-miR-4252
- hsa-miR-4268
- hsa-miR-4269
- hsa-miR-4329
- hsa-miR-4429
- hsa-miR-4454
- hsa-miR-4494
- hsa-miR-4499
- hsa-miR-4514
- hsa-miR-4539
- hsa-miR-4659a-3p
- hsa-miR-4659b-3p
- hsa-miR-4662a-5p
- hsa-miR-4676-5p
- hsa-miR-4680-5p
- hsa-miR-4692
- hsa-miR-4715-3p
- hsa-miR-4728-3p
- hsa-miR-4742-5p
- hsa-miR-4755-3p
- hsa-miR-4786-5p
- hsa-miR-4793-3p
- hsa-miR-5011-5p
- hsa-miR-508-5p
- hsa-miR-5189-5p
- hsa-miR-5194
- hsa-miR-548ae-3p
- hsa-miR-548aj-3p
- hsa-miR-548aq-3p
- hsa-miR-548av-3p
- hsa-miR-548g-3p
- hsa-miR-548x-3p
- hsa-miR-5580-3p
- hsa-miR-575
- hsa-miR-612
- hsa-miR-615-3p
- hsa-miR-6508-3p
- hsa-miR-6512-3p
- hsa-miR-656-3p
- hsa-miR-665
- hsa-miR-6715b-5p
- hsa-miR-6720-5p
- hsa-miR-6734-5p
- hsa-miR-6738-5p
- hsa-miR-6762-5p
- hsa-miR-6778-3p
- hsa-miR-6790-3p
- hsa-miR-6821-3p
- hsa-miR-6830-5p
- hsa-miR-6845-5p
- hsa-miR-6849-3p
- hsa-miR-6857-3p
- hsa-miR-6858-3p
- hsa-miR-6860
- hsa-miR-6875-3p
- hsa-miR-764
- hsa-miR-766-3p
- hsa-miR-769-5p
- hsa-miR-7703
- hsa-miR-9-3p
- hsa-miR-939-3p
- hsa-miR-95-5p

microRNA set: ITPRIPL2
